ciliary inversin compartment
Caenorhabditis elegans, Gene Ontology annotations

Proximal part of the ciliary shaft to which the inversin protein (also called Inv) specifically localizes. The inversin compartment appears to have a different protein composition than the rest of the cilium, although there is no structure that separates it form the distal part of the cilium.

Identifier: GO:0097543
Synonyms: cilial inversin compartment; cilium inversin compartment; flagellar inversin compartment; flagellum inversin compartment; Inv compartment of the cilium
Parent terms: is a cellular anatomical structure; part of cilium
Aspect: cellular component
Evidence codes: IDA direct assay

Genes annotated directly (2):
- arl-13 (ADP-ribosylation factor-like protein 13B): located in, IDA PMID:24339792
- tax-4 (Cyclic nucleotide-gated channel): located in, IDA (part of amphid neuron) PMID:25335890
